microRNA set: GO0070306 lens fiber cell differentiation
Species: Mus musculus
Database: miEAA, miRWalk GO mature

microRNAs (14):
mmu-let-7b-5p, mmu-miR-133b-3p, mmu-miR-136-5p, mmu-miR-140-5p, mmu-miR-155-5p, mmu-miR-17-5p, mmu-miR-190a-5p, mmu-miR-19b-3p, mmu-miR-23b-3p, mmu-miR-24-3p, mmu-miR-27b-3p, mmu-miR-324-3p, mmu-miR-340-5p, mmu-miR-7b-5p
